AWB
Caenorhabditis elegans, WormBase anatomy annotations

Neuron class of two ciliated neurons with flattened, sheet-like endings that are associated with the sheath cells of the amphid sensilla

Identifier: WBbt:0005671
Parent terms: is a amphid neuron; is a odorsensory neuron
Child terms with annotated genes: AWBR (562); AWBL (687)
Further genes annotated only to more specific terms: 550

Genes expressed here (2):
- C50F4.6 (Cold-shock protein): enriched, WBPaper00061340; WBPaper00061651
- droe-4 (dietary restriction over expressed): enriched, WBPaper00061340; WBPaper00061651

Genes expressed here: enriched, WBPaper00061340 (298):
acs-2, acs-4, air-2, arrd-1, aspm-1, atg-10, atz-1, B0222.1, B0281.5, bmk-1, bra-1, bub-1, C03C10.5, C03D6.9, C06E1.1, C08F1.10, C08F1.6, C08F8.15, C09G4.4, C12D5.4, C24H12.1, C33E10.1, C36B1.14, C39B5.2, C40A11.4,
C41D11.9, C43D7.8, C52A10.3, capg-2, cav-1, cdk-1, cdk-2, cdl-1, cdt-1, cec-8, ced-11, ced-8, ceh-37, ceh-43, ces-1, chaf-1, chk-1, cht-1, citk-2, cks-1, clc-24, clec-12, clec-196, clec-266, cnt-2,
col-111, cpf-1, crn-1, ctf-18, ctf-4, ctf-8, cutl-20, cya-1, cyb-1, cyb-3, cyd-1, cye-1, dgn-1, div-1, dmd-5, dsl-1, dsl-2, duxl-1, erh-2, F10C1.9, F14B6.3, F15A4.2, F21D9.11, F22E5.20, F26F4.8,
F29G9.1, F33E2.5, F33H2.3, F34D6.1, F36H5.13, F39F10.4, F44E5.5, F45C12.17, F45D11.5, F48E3.6, F49B2.9, F53H1.4, F55C9.14, F57G9.3, F58D2.3, fbxa-103, fbxb-1, fbxb-10, fbxb-100, fbxb-102, fbxb-104, fbxb-107, fbxb-108, fbxb-11, fbxb-15,
fbxb-18, fbxb-19, fbxb-25, fbxb-26, fbxb-35, fbxb-36, fbxb-37, fbxb-40, fbxb-41, fbxb-45, fbxb-51, fbxb-52, fbxb-54, fbxb-60, fbxb-62, fbxb-65, fbxb-66, fbxb-67, fbxb-7, fbxb-70, fbxb-71, fbxb-72, fbxb-75, fbxb-78, fbxb-8,
fbxb-88, fbxc-14, fbxc-18, fbxc-20, fbxc-25, fbxc-29, fbxc-36, fbxl-2, fbxl-5, fzy-1, gem-4, gfi-3, gmap-1, gmn-1, hasp-1, hcp-2, hcp-4, hcp-6, her-1, hil-2, hil-3, his-24, his-3, his-32, hlh-14,
hlh-16, hmg-1.1, hsp-16.41, ify-1, ins-2, inx-2, isw-1, jmjd-3.2, K01A6.5, K02B12.2, K03H1.7, K04G2.10, K07A1.15, K12H6.6, kbp-2, kle-2, knl-2, kvs-2, lbp-1, lelo-3, lelo-4, lig-1, lin-32, lin-35, lin-53,
lron-11, M01D1.12, M03B6.4, M163.8, mcm-2, mcm-3, mcm-4, mcm-5, mcm-6, mcm-7, mdf-2, mel-28, mis-12, mix-1, mom-5, ndc-80, ngn-1, nhr-67, nop-1, olrn-1, orc-1, orc-3, pcmd-1, pcn-1, pif-1,
pola-1, pold-2, pri-2, pup-2, R04A9.7, rba-1, rbm-3.1, rbm-3.2, rfc-3, rfc-4, rga-4, rgs-11, rif-1.1, rnr-1, rnr-2, rnst-2, rol-8, rpa-1, rpa-2, rsa-2, sas-5, sas-7, sdz-14, sdz-28, sdz-4,
sdz-5, set-1, sgo-1, skpt-1, skr-21, smc-4, smo-1, spdl-1, sptf-1, srt-28, srt-41, srt-42, srx-50, sto-1, sws-1, T02G6.5, T03F1.6, T04D1.2, T05D4.2, T19C3.5, T19H12.2, T24B8.3, T24C4.2, T25E12.6, T27A1.2,
T27F6.1, T27F6.10, T28C6.10, tim-1, tir-1, toe-2, tofu-6, top-2, tost-1, trr-1, trt-1, tyms-1, unc-39, unc-61, unc-84, vrk-1, W04A8.1, W04A8.3, W08F4.13, Y106G6H.16, Y116F11A.1, Y17G9B.11, Y17G9B.2, Y23H5A.2, Y27F2A.8,
Y37E3.30, Y41D4A.3, Y45G5AM.5, Y45G5AM.7, Y46G5A.8, Y47D3A.1, Y47G6A.31, Y51H7C.15, Y69A2AR.28, Y71F9AL.6, Y71F9AL.7, Y75B8A.18, Y82E9BR.1, Y82E9BR.17, Y94H6A.3, zeel-1, zen-4, zig-4, zip-7, zip-8, ZK930.6, ztf-11, zyg-9

Genes expressed here: enriched, WBPaper00061651 (147):
F28F9.3, tli-1, nhr-100, ethe-1, K02F2.5, F18A11.5, taap-1, F10E9.1, R08A2.7, srsx-3, R02D5.6, nssp-66, C34D1.4, str-174, fbxa-24, nssp-47, odr-4, pghm-1, xbx-3, W05E10.2, T05G5.5, dyf-6, C23G10.10, snt-4, nssp-41,
arl-3, hot-4, mks-2, nlp-50, srd-23, srsx-16, his-41, T06G6.3, nssp-62, gpc-1, K07C11.8, F46A8.13, C13G3.1, Y37F4.1, R13H4.5, kcnl-1, Y102A11A.9, lntl-1, srab-4, ZK856.14, Y38H6C.8, rgs-2, E01G4.3, srab-24, flp-6,
nssp-19, Y17D7B.10, linc-7, ZK418.11, C17G10.7, T08G5.15, str-116, nex-4, sru-39, dmd-9, glb-25, C46C11.3, arcp-1, nssp-13, C11E4.8, C35E7.11, cysl-1, E02A10.3, srh-30, C29H12.6, T24C4.3, str-168, F38B7.3, gtnt-48, rgs-3,
pde-1, daf-11, rfip-1, ins-21, kcnl-2, nlp-47, nssp-14, odr-1, F53F8.6, R10F2.4, nssp-85, prdx-2, Y41C4A.17, R13H7.2, Y40B10A.5, clc-3, C28A5.6, glb-1, F41G4.8, T27A10.2, Y53F4B.45, srh-18, cng-2, ndk-1, srt-12,
frpr-13, F41E7.6, M02A10.1, srv-31, ceph-41, nlp-3, ncs-6, srd-14, nlp-48, ador-1, mcp-1, Y67H2A.9, C43F9.11, pck-1, T13C2.7, sbt-1, tmem-218, tax-2, egl-21, gpd-3, ZK757.1, str-240, ins-18, C30F12.3, guk-1,
F11D5.1, F19C6.2, ZC443.4, ZC487.1, hot-5, pgal-1, oac-40, inpp-1, sox-4, C31H2.3, R12B2.3, lim-4, che-12, nssp-28, sru-31, H06A10.1, nssp-67, his-37, F49C12.7, ssr-2, abt-1, nssp-91
